# protein depalmitoylation (GO:0002084)

Organism: Mus musculus
Source: miEAA, GO Annotations indirect mature

microRNAs (18):
mmu-miR-223-3p mmu-miR-3085-3p mmu-miR-9-5p mmu-miR-3087-3p mmu-miR-3064-5p mmu-miR-340-5p mmu-miR-1896 mmu-miR-7b-5p mmu-miR-26a-5p mmu-miR-129-2-3p mmu-miR-3470b mmu-miR-19b-3p mmu-miR-5101 mmu-miR-541-5p mmu-miR-362-5p mmu-miR-3093-3p mmu-miR-451a mmu-miR-129-1-3p
